Kinase: LRRK2 (leucine rich repeat kinase 2)
Species: Homo sapiens
Database: KEA3, ARCHS4.coexp library
Content: genes co-expressed with the kinase across public RNA-seq samples

Co-expressed genes (300):
ABTB1, ACAP2, ACSL1, ADAM8, ADGRE1, ADGRE2, ADGRE3, ADGRE5, ADGRG3, ADIPOR1, AKAP13, AKNA, ALOX5, ANKRD13A, ANKRD44, AOAH, AP5B1, APAF1, APBB1IP, APOBEC3A, APOBR, APOL6, AQP9, ARAP1, ARHGAP25,
ARHGAP26, ARHGAP27, ARHGAP30, ARHGAP45, ARHGAP9, ARRB2, ATG16L2, ATM, BACH1, BNIP3L, BOD1L1, BST1, BTN3A1, C5AR1, CARD8, CASP1, CASP4, CASP5, CCDC88B, CCR1, CCR2, CCR3, CD1D, CD300LB, CD302,
CEACAM3, CFLAR, CFP, CHST15, CLEC12A, CLEC4D, CLEC4E, CLEC7A, CORO1A, CPPED1, CR1, CSF2RB, CSF2RBP1, CSF3R, CTSS, CXCR1, CXCR2, CYBB, CYP4F3, CYTH4, DCAF12, DDX60L, DENND3, DMXL2, DOCK11,
DOCK2, DOCK8, DOK3, DPEP2, DPYD, DYSF, EFHD2, EHBP1L1, EIF4E3, EPB41, EVI2B, FAM157A, FBXL5, FBXO7, FCGR1BP, FCGR2C, FCGR3A, FCGR3B, FCN1, FFAR2, FGD3, FGL2, FGR, FLI1, FMNL1,
FPR1, FPR2, FRAT1, FRAT2, FYB1, GBP2, GBP5, GCA, GIMAP8, GLT1D1, GMIP, GOLGA5P1, GPCPD1, GRK2, GVINP1, HCG27, HCK, HCLS1, HK3, HLA-E, HSPE1P18, ICAM3, IGF2R, IGSF6, IL17RA,
IL6R, INSYN2B, IQGAP1, IRAK3, IRF1, ITGAM, ITGAX, ITGB2, ITM2B, JAK2, JAML, KCNE3, KDM7A, KY, LCP1, LCP2, LILRA1, LILRA2, LILRA5, LILRA6, LILRB2, LILRB3, LIMK2, LIPN, LITAF,
LRRC25, LSP1, LYN, LYST, LYZ, MAP3K1, MAP3K2, MAP3K3, MAP3K5, MAPK14, MARCHF8, MARF1, MCL1, MCTP2, MEFV, MEGF9, MGAM, MKRN1, MMP25, MNDA, MOB3A, MPEG1, MSRB1, MX2, MXD1,
MYO1F, NADK, NAIP, NAMPT, NBEAL2, NCF1, NCF1B, NCF1C, NCF2, NCF4, NCOA4, NFAM1, NHSL2, NIBAN1, NIN, NLRC4, NLRP12, NOD2, NUMB, OGFRL1, OSBPL8, P2RY13, PADI4, PARP14, PARP8,
PBX2, PCNX1, PELI1, PHOSPHO1, PICALM, PIK3AP1, PIK3CD, PIK3CG, PILRA, PLBD1, PLCB2, PLXNC1, PPP1R18, PREX1, PRKCD, PROK2, PTAFR, PTPRC, PTPRJ, R3HDM4, RASGRP4, RASSF2, RASSF3, RESF1, RICTOR,
RIPOR2, RNF149, RNF169, RNF213, RXRA, S100A8, S100A9, SAMD9L, SEC14L1, SECTM1, SELL, SEMA4D, SETX, SIGLEC14, SIGLEC5, SIGLEC9, SIRPB1, SIRPB2, SLC12A6, SLC12A9, SLC25A37, SLC45A4, SLC6A6, SMAP2, SMCHD1,
SNCA, SNX18, SORL1, SOS2, SP1, SPATA20P1, SPI1, SPOPL, SSH2, STAT5B, STAT6, STEAP4, STK10, STK4, SYK, TAGAP, TBXAS1, TCP11L2, TECPR2, TENT5C, TET2, THEMIS2, TLN1, TLR1, TLR2,
TLR4, TLR6, TLR8, TMEM154, TNFRSF10C, TNFRSF1B, TNFSF10, TRANK1, TREM1, TRIM22, TUT7, TXNIP, UBR2, USP15, UTRN, VASP, VNN2, VNN3P, WAS, WDFY3, WIPF1, XPO6, ZBTB34, ZDHHC18, ZDHHC4P1
